Stillbirth
Homo sapiens, DisGeNET, all sources

UMLS: C0595939
Class: Finding

Score 0.1 to 0.3 (23):
- ALPL (alkaline phosphatase, biomineralization associated)
- CDK8 (cyclin dependent kinase 8)
- CENPF (centromere protein F)
- COL2A1 (collagen type II alpha 1 chain)
- COL11A1 (collagen type XI alpha 1 chain)
- SLC26A2 (solute carrier family 26 member 2)
- FLNA (filamin A)
- FLNB (filamin B)
- GBA1 (glucosylceramidase beta 1)
- IL2RB (interleukin 2 receptor subunit beta)
- LBR (lamin B receptor)
- LMNA (lamin A/C)
- PTH1R (parathyroid hormone 1 receptor)
- GDF5 (growth differentiation factor 5)
- TRIP11 (thyroid hormone receptor interactor 11)
- ZMPSTE24 (zinc metallopeptidase STE24)
- SLC35D1 (solute carrier family 35 member D1)
- PHGDH (phosphoglycerate dehydrogenase)
- OSTM1 (osteoclastogenesis associated transmembrane protein 1)
- NSDHL (NAD(P) dependent 3-beta-hydroxysteroid dehydrogenase NSDHL)
- HYLS1 (HYLS1 centriolar and ciliogenesis associated)
- NEK8 (NIMA related kinase 8)
- RNU4ATAC (RNA, U4atac small nuclear)
